microRNA set: AGUGGUC
Species: Homo sapiens
Database: miEAA, miRBase Seed family mature

microRNAs (2):
- hsa-miR-203b-5p
- hsa-miR-6718-5p
